Organism: Homo sapiens
Source: Enrichr library lncHUB lncRNA Co-Expression
Set type: genes whose expression correlates most with the named gene across public RNA-seq samples
Resource: https://amp.pharm.mssm.edu/lnchub/

Genes (100):
- SPDYE1 (speedy/RINGO cell cycle regulator family member E1)
- ANKRD36C (ankyrin repeat domain 36C)
- CD200R1L (CD200 receptor 1 like)
- LIN7C (lin-7 cell polarity scaffold C)
- TRIM13 (tripartite motif containing 13)
- SLC60A2 (solute carrier family 60 member 2)
- PRSS48 (serine protease 48)
- BRWD1 (bromodomain and WD repeat domain containing 1)
- SPDYE16 (speedy/RINGO cell cycle regulator family member E16)
- INO80D (INO80 complex subunit D)
- DIP2C-AS1 (DIP2C antisense RNA 1)
- GPR18 (G protein-coupled receptor 18)
- SHPRH (SNF2 histone linker PHD RING helicase)
- KRABD5 (KRAB domain containing 5)
- MBD5 (methyl-CpG binding domain protein 5)
- MAP3K2 (mitogen-activated protein kinase kinase kinase 2)
- NOTCH2NLA (notch 2 N-terminal like A)
- TAS2R50 (taste 2 receptor member 50)
- NUFIP2 (nuclear FMR1 interacting protein 2)
- RBM12B (RNA binding motif protein 12B)
- KCNRG (potassium channel regulator)
- SLC30A7 (solute carrier family 30 member 7)
- TAS2R19 (taste 2 receptor member 19)
- TAS2R13 (taste 2 receptor member 13)
- ZNF451 (zinc finger protein 451)
- OR13H1 (olfactory receptor family 13 subfamily H member 1)
- TYW5 (tRNA-yW synthesizing protein 5)
- ZNF891 (zinc finger protein 891)
- RC3H1 (ring finger and CCCH-type domains 1)
- INTS6 (integrator complex subunit 6)
- TVP23C (trans-golgi network vesicle protein 23 homolog C)
- PBOV1 (prostate and breast cancer overexpressed 1)
- RASA2 (RAS p21 protein activator 2)
- RO60 (Ro60, Y RNA binding protein)
- ZNF518A (zinc finger protein 518A)
- GPR82 (G protein-coupled receptor 82)
- PLEKHA3 (pleckstrin homology domain containing A3)
- CHORDC1 (cysteine and histidine rich domain containing 1)
- N4BP2L2 (NEDD4 binding protein 2 like 2)
- VMP1 (vacuole membrane protein 1)
- NHLRC2 (NHL repeat containing 2)
- TAS2R4 (taste 2 receptor member 4)
- TAS2R3 (taste 2 receptor member 3)
- ZNF678 (zinc finger protein 678)
- ANKRD36B (ankyrin repeat domain 36B)
- TAS2R20 (taste 2 receptor member 20)
- CDR1 (cerebellar degeneration related 1)
- ANKRD36 (ankyrin repeat domain 36)
- MYSM1 (Myb like, SWIRM and MPN domains 1)
- ANKRD61 (ankyrin repeat domain 61)
- WDR74 (WD repeat domain 74)
- PHC3 (polyhomeotic homolog 3)
- HYCC2 (hyccin PI4KA lipid kinase complex subunit 2)
- LDHAL6B (lactate dehydrogenase A like 6B)
- SUMO4 (small ubiquitin like modifier 4)
- SKIL (SKI like proto-oncogene)
- SPDYE5 (speedy/RINGO cell cycle regulator family member E5)
- TAS2R30 (taste 2 receptor member 30)
- ZNF460 (zinc finger protein 460)
- SLC9C1 (solute carrier family 9 member C1)
- KMT2C (lysine methyltransferase 2C)
- SMG1 (SMG1 nonsense mediated mRNA decay associated PI3K related kinase)
- ZNF124 (zinc finger protein 124)
- NFAT5 (nuclear factor of activated T cells 5)
- GPR52 (G protein-coupled receptor 52)
- DSPP (dentin sialophosphoprotein)
- OR1L6 (olfactory receptor family 1 subfamily L member 6)
- MAK (male germ cell associated kinase)
- PUS7L (pseudouridine synthase 7 like)
- USP45 (ubiquitin specific peptidase 45)
- ATAD2B (ATPase family AAA domain containing 2B)
- BIRC6 (baculoviral IAP repeat containing 6)
- OCLM
- LCOR (ligand dependent nuclear receptor corepressor)
- UBN2 (ubinuclein 2)
- NEBL (nebulette)
- BAZ2B (bromodomain adjacent to zinc finger domain 2B)
- TAS2R46 (taste 2 receptor member 46)
- VPS13C (vacuolar protein sorting 13 homolog C)
- GDAP2 (ganglioside induced differentiation associated protein 2)
- CCDC7 (coiled-coil domain containing 7)
- ARL13A (ARF like GTPase 13A)
- AGO3 (argonaute RISC catalytic component 3)
- ADAM20 (ADAM metallopeptidase domain 20)
- HAPSTR1 (HUWE1 associated protein modifying stress responses)
- SPMIP2 (sperm microtubule inner protein 2)
- LPP (LIM domain containing preferred translocation partner in lipoma)
- C11orf65 (chromosome 11 open reading frame 65)
- ZNF81 (zinc finger protein 81)
- DGKH (diacylglycerol kinase eta)
- TAS2R31 (taste 2 receptor member 31)
- KDM7A (lysine demethylase 7A)
- POU5F2 (POU domain class 5, transcription factor 2)
- ANKAR (ankyrin and armadillo repeat containing)
- FSIP2 (fibrous sheath interacting protein 2)
- ATXN1 (ataxin 1)
- VPS13B (vacuolar protein sorting 13 homolog B)
- GCNT7 (glucosaminyl (N-acetyl) transferase family member 7)
- SFT2D2 (SFT2 domain containing 2)
- SPINT4 (serine peptidase inhibitor, Kunitz type 4)

Set: RASA2-IT1
